# protein localization to membrane raft

Organism: Homo sapiens
Source: Gene Ontology annotations
Aspect: biological process
Evidence codes: IEA electronic annotation; IMP mutant phenotype; ISS sequence or structural similarity

A process in which a protein is transported to, or maintained in, a location within a membrane raft.

Genes annotated directly (3):
- RFTN1 (raftlin, lipid raft linker 1): involved in, ISS; IEA
- CYP46A1 (cytochrome P450 family 46 subfamily A member 1): acts upstream of negative effect, ISS (occurs in membrane; occurs in astrocyte; has input SLC1A2)
- ZDHHC2 (zDHHC palmitoyltransferase 2): involved in, IMP (part of synapse assembly) PMID:25589740; IEA

Further genes annotated to more specific terms (6):
- ATP1B1 (ATPase Na+/K+ transporting subunit beta 1)
- CAV1 (caveolin 1)
- CD24 (CD24 molecule)
- FLOT2 (flotillin 2)
- MYADM (myeloid associated differentiation marker)
- NEGR1 (neuronal growth regulator 1)

Identifier: GO:1903044
Synonyms: protein localisation in membrane raft; protein localisation to membrane raft; protein localization in membrane raft
Parent terms: is a protein localization to membrane
Child terms with annotated genes: protein transport into membrane raft (3); protein localization to plasma membrane raft (5)
